tRNA modification
Candida parapsilosis CDC317, Gene Ontology annotations

The covalent alteration of one or more nucleotides within a tRNA molecule to produce a tRNA molecule with a sequence that differs from that coded genetically.

Identifier: GO:0006400
Parent terms: is a tRNA processing; is a RNA modification
Child terms with annotated genes: tRNA wobble base modification (9); tRNA methylation (5); tRNA thio-modification (3)
Aspect: biological process
Evidence codes: IEA electronic annotation

Genes annotated directly (2):
- CPAR2_213010 (uncharacterized protein): acts upstream of or within, IEA
- CPAR2_302430 (tRNA (guanine46-N7)-methyltransferase): acts upstream of or within, IEA

Further genes annotated to more specific terms (15):
TRM1 CPAR2_601560 MTO1 CPAR2_209130 CPAR2_201860 CPAR2_403140 SPL1 ELP3 CPAR2_300150 CPAR2_301920 NCS2 CPAR2_807780 ABP140 CPAR2_407650 CPAR2_207670
